rib pre-cartilage condensation
Mus musculus, Alliance of Genome Resources curated wild-type expression

Identifier: EMAPA:17397
Parent terms: is a pectoral-thoracic pre-cartilage condensation; part of axial skeleton thoracic region
Child terms with annotated genes: T1 rib pre-cartilage condensation (1); T5 rib pre-cartilage condensation (1); T6 rib pre-cartilage condensation (1); T7 rib pre-cartilage condensation (1)
Aspect: anatomical structure

Genes expressed here (119):
- Hoxa4 (homeobox A4): (TS20, RNA in situ) PMID:8790382
- Daam2 (dishevelled associated activator of morphogenesis 2): (TS20, RNA in situ) PMID:15533824
- Dach1 (dachshund family transcription factor 1): (TS19, RNA in situ) PMID:9651501
- Hoxa5 (homeobox A5): (TS20, RNA in situ) PMID:2575552; (TS20, RNA in situ) PMID:2891502; 3 more
- Nr5a2 (nuclear receptor subfamily 5, group A, member 2): (TS20, RNA in situ) PMID:10559496
- Esr1 (estrogen receptor 1 (alpha)): (TS20, RNA in situ) PMID:10330493
- Dtna (dystrobrevin alpha): (TS21, immunohistochemistry) PMID:15261837
- Hoxa6 (homeobox A6): (TS19, RNA in situ) PMID:2575552; (TS20, RNA in situ) PMID:2575552
- Ccn2 (cellular communication network factor 2): (TS20, RNA in situ) PMID:15305294
- Pbx1 (pre B cell leukemia homeobox 1): (TS21, immunohistochemistry) PMID:11566859
- Tgfb1 (transforming growth factor, beta 1): (TS20, immunohistochemistry) PMID:1955457
- Lgr5 (leucine rich repeat containing G protein coupled receptor 5): (TS20, RNA in situ) PMID:18191120
- Tgfb2 (transforming growth factor, beta 2): (TS20, immunohistochemistry) PMID:1955457
- Adam12 (ADAM metallopeptidase domain 12): (TS21, RNA in situ) PMID:9622634
- Cyp26b1 (cytochrome P450, family 26, subfamily b, polypeptide 1): (TS20, RNA in situ) PMID:11744378
- Stc1 (stanniocalcin 1): (TS20, RNA in situ) PMID:11897801
- Runx1 (runt related transcription factor 1): (TS20, knock-in reporter) PMID:12811823
- Bmp7 (bone morphogenetic protein 7): (TS20, RNA in situ) PMID:7605753
- Daam1 (dishevelled associated activator of morphogenesis 1): (TS20, RNA in situ) PMID:15533824
- Runx2 (runt related transcription factor 2): (TS20, knock-in reporter) PMID:9182764; (TS20, knock-in reporter) PMID:10072783; 2 more
- Sox9 (SRY (sex determining region Y)-box 9): (TS19, RNA in situ) PMID:16408284; (TS19, RNA in situ) PMID:10804169; 9 more
- Id2 (inhibitor of DNA binding 2): (TS20, RNA in situ) PMID:8922523
- Rps6ka6 (ribosomal protein S6 kinase A6): (TS20, RNA in situ) PMID:37068088
- Tbx2 (T-box 2): (TS20, RNA in situ) PMID:8853987
- Pax3 (paired box 3): (TS20, immunohistochemistry) PMID:24290375
- Irx1 (Iroquois homeobox 1): (TS20, RNA in situ) PMID:11520674; (TS19, RNA in situ) PMID:11520674
- Sim2 (single-minded family bHLH transcription factor 2): (TS20, RNA in situ) PMID:8812055
- Id3 (inhibitor of DNA binding 3): (TS20, RNA in situ) PMID:8922523
- Plagl1 (pleiomorphic adenoma gene-like 1): (TS20, RNA in situ) PMID:11578877
- Esr2 (estrogen receptor 2 (beta)): (TS20, RNA in situ) PMID:10330493
- Tgfbi (transforming growth factor, beta induced): (TS21, RNA in situ) PMID:12963107; (TS21, RNA in situ) PMID:10913330; 1 more
- Sned1 (sushi, nidogen and EGF-like domains 1): (TS21, knock-in reporter) PMID:33012048
- Uncx (UNC homeobox): (TS20, RNA in situ) PMID:18191120
- Mir206 (microRNA 206): (TS20, RNA in situ) PMID:27471470
- Ihh (Indian hedgehog): (TS20, RNA in situ) PMID:11566859
- Usp22 (ubiquitin specific peptidase 22): (TS20, knock-in reporter) PMID:30718289
- Hlx (H2.0-like homeobox): (TS19, RNA in situ) PMID:8901056; (TS20, RNA in situ) PMID:8901056
- Rwdd2b (RWD domain containing 2B): (TS20, RNA in situ) PMID:10729227
- Stra6 (stimulated by retinoic acid gene 6): (TS21, RNA in situ) PMID:9203140
- Acvr1 (activin A receptor, type 1): (TS20, RNA in situ) PMID:7577669
- Fgf12 (fibroblast growth factor 12): (TS20, RNA in situ) PMID:9232594
- Fgfr1 (fibroblast growth factor receptor 1): (TS20, RNA in situ) PMID:1667382
- Col5a2 (collagen, type V, alpha 2): (TS20, RNA in situ) PMID:8702182
- Adgrg6 (adhesion G protein-coupled receptor G6): (TS20, knock-in reporter) PMID:31215653
- Pbx3 (pre B cell leukemia homeobox 3): (TS20, RNA in situ) PMID:16434237
- Mllt3 (myeloid/lymphoid or mixed-lineage leukemia; translocated to, 3): (TS20, knock-in reporter) PMID:12242306; (TS19, knock-in reporter) PMID:12242306
- Ywhae (tyrosine 3-monooxygenase/tryptophan 5-monooxygenase activation protein, epsilon polypeptide): (TS20, RNA in situ) PMID:7750640
- Myot (myotilin): (TS21, RNA in situ) PMID:11335118
- Prickle1 (prickle planar cell polarity protein 1): (TS20, RNA in situ) PMID:14516664
- Hoxb8 (homeobox B8): (TS20, RNA in situ) PMID:7753831
- Mir666 (microRNA 666): (TS20, RNA in situ) PMID:27471470
- Myf5 (myogenic factor 5): (TS19, immunohistochemistry) PMID:8565825
- Mip (major intrinsic protein of lens fiber): (TS20, knock-in reporter) PMID:11773604
- Trps1 (transcriptional repressor GATA binding 1): (TS20, RNA in situ) PMID:14516672
- Utrn (utrophin): (TS20, RNA in situ) PMID:7731967
- Mif (macrophage migration inhibitory factor (glycosylation-inhibiting factor)): (TS19, RNA in situ) PMID:10473131; (TS20, immunohistochemistry) PMID:10473131
- Hivep1 (human immunodeficiency virus type I enhancer binding protein 1): (TS20, RNA in situ) PMID:10825206
- Adipor1 (adiponectin receptor 1): (TS20, RNA in situ) PMID:15939384
- Bmp2 (bone morphogenetic protein 2): (TS20, RNA in situ) PMID:2481605; (TS20, knock-in reporter) PMID:29198724
- Foxc1 (forkhead box C1): (TS21, RNA in situ) PMID:10474162; (TS20, RNA in situ) PMID:9545561; 1 more
- Dixdc1 (DIX domain containing 1): (TS20, RNA in situ) PMID:16378754
- Pomc (pro-opiomelanocortin-alpha): (TS20, RNA in situ) PMID:29316344
- Adamts9 (ADAM metallopeptidase with thrombospondin type 1 motif 9): (TS19, RNA in situ) PMID:15939373
- Ror2 (receptor tyrosine kinase-like orphan receptor 2): (TS20, knock-in reporter) PMID:10700181
- Mir130a (microRNA 130a): (TS20, RNA in situ) PMID:27471470
- Tgif2 (TGFB-induced factor homeobox 2): (TS20, RNA in situ) PMID:15749073
- Hoxc8 (homeobox C8): (TS20, immunohistochemistry) PMID:8790382; (TS20, RNA in situ) PMID:2575552
- Negr1 (neuronal growth regulator 1): (TS20, RNA in situ) PMID:39349721
- Itgb5 (integrin beta 5): (TS20, RNA in situ) PMID:11936189
- Foxc2 (forkhead box C2): (TS20, RNA in situ) PMID:9545561; (TS19, RNA in situ) PMID:10364424
- Mir376c (microRNA 376c): (TS20, RNA in situ) PMID:27471470
- Scx (scleraxis scleraxis bHLH transcription factor): (TS19, RNA in situ) PMID:10804169; (TS20, RNA in situ) PMID:14568104; 1 more
- Cdkn1a (cyclin dependent kinase inhibitor 1A): (TS20, RNA in situ) PMID:7863329
- Hoxa9 (homeobox A9): (TS20, RNA in situ) PMID:7667266
- Gtf2ird1 (general transcription factor II I repeat domain-containing 1): (TS19, immunohistochemistry) PMID:12971990; (TS20, immunohistochemistry) PMID:12971990
- Aoc3 (amine oxidase, copper containing 3): (TS20, immunohistochemistry) PMID:18729210
- Irx2 (Iroquois homeobox 2): (TS20, RNA in situ) PMID:11520674; (TS19, RNA in situ) PMID:11520674
- Meox1 (mesenchyme homeobox 1): (TS19, RNA in situ) PMID:8565855; (TS19, RNA in situ) PMID:9664688
- Hoxb9 (homeobox B9): (TS20, RNA in situ) PMID:9013929
- Mir128-2 (microRNA 128-2): (TS20, RNA in situ) PMID:27471470
- Pthlh (parathyroid hormone-like peptide): (TS19, RNA in situ) PMID:8840192; (TS20, RNA in situ) PMID:11566859; 1 more
- Grb10 (growth factor receptor bound protein 10): (TS20, knock-in reporter) PMID:12829789
- Sox6 (SRY (sex determining region Y)-box 6): (TS20, RNA in situ) PMID:9755172
- Fosl2 (fos-like antigen 2): (TS21, RNA in situ) PMID:7700631
- Id1 (inhibitor of DNA binding 1, HLH protein): (TS20, RNA in situ) PMID:8922523
- Mkx (mohawk homeobox): (TS19, RNA in situ) PMID:16408284
- Snai1 (snail family zinc finger 1): (TS20, RNA in situ) PMID:1483390
- Mir27b (microRNA 27b): (TS20, RNA in situ) PMID:27471470
- Armcx2 (armadillo repeat containing, X-linked 2): (TS19, RNA in situ) PMID:15759267
- Dlx5 (distal-less homeobox 5): (TS20, RNA in situ) PMID:8702182
- Foxf2 (forkhead box F2): (TS20, RNA in situ) PMID:14745957
- Gsc (goosecoid homeobox): (TS20, immunohistochemistry) PMID:24290375; (TS19, immunohistochemistry) PMID:24290375; 1 more
- Thsd4 (thrombospondin, type I, domain containing 4): (TS20, immunohistochemistry) PMID:19940141
- Klf4 (Kruppel-like transcription factor 4 (gut)): (TS20, RNA in situ) PMID:12845703
- Tbx3 (T-box 3): (TS20, RNA in situ) PMID:8853987
- Rarg (retinoic acid receptor, gamma): (TS20, RNA in situ) PMID:2161730; (TS20, RNA in situ) PMID:8199055
- Fgfr2 (fibroblast growth factor receptor 2): (TS20, RNA in situ) PMID:1667382
- Fbn1 (fibrillin 1): (TS20, immunohistochemistry) PMID:19940141
- Sfrp2 (secreted frizzled-related protein 2): (TS20, RNA in situ) PMID:9853965
- Gata6 (GATA binding protein 6): (TS20, RNA in situ) PMID:18191120
- Erg (ETS transcription factor): (TS20, immunohistochemistry) PMID:21060730
- Ptp4a1 (protein tyrosine phosphatase 4a1): (TS21, RNA in situ) PMID:10194868
- Hoxa7 (homeobox A7): (TS19, RNA in situ) PMID:2575552; (TS20, RNA in situ) PMID:2575552
- Tfdp1 (transcription factor Dp 1): (TS20, RNA in situ) PMID:9376316; (TS20, RNA in situ) PMID:9000141
- Fgfr3 (fibroblast growth factor receptor 3): (TS20, RNA in situ) PMID:11566859
- Hr (Hr, lysine demethylase and nuclear receptor corepressor): (TS20, RNA in situ) PMID:10536052
- Cbs (cystathionine beta-synthase): (TS20, RNA in situ) PMID:12588964
- Pcna (proliferating cell nuclear antigen): (TS20, immunohistochemistry) PMID:11702786
- Enpp2 (ectonucleotide pyrophosphatase/phosphodiesterase 2): (TS20, RNA in situ) PMID:10473125
- Pth1r (parathyroid hormone 1 receptor): (TS21, RNA in situ) PMID:7524627; (TS20, RNA in situ) PMID:11566859; 1 more
- Postn (periostin, osteoblast specific factor): (TS20, immunohistochemistry) PMID:18040074
- Gpc1 (glypican 1): (TS21, immunohistochemistry) PMID:9438425
- E2f4 (E2F transcription factor 4): (TS20, RNA in situ) PMID:9376316
- Col2a1 (collagen, type II, alpha 1): (TS21, RNA in situ) PMID:8405667; (TS20, RNA in situ) PMID:11566859; 2 more
- Sox5 (SRY (sex determining region Y)-box 5): (TS20, RNA in situ) PMID:9755172
- Tgfb3 (transforming growth factor, beta 3): (TS20, immunohistochemistry) PMID:1955457
- Cyp26a1 (cytochrome P450, family 26, subfamily a, polypeptide 1): (TS21, RNA in situ) PMID:10354487; (TS20, RNA in situ) PMID:10354487
- Bicc1 (BicC family RNA binding protein 1): (TS20, RNA in situ) PMID:11231089
- Bmpr1b (bone morphogenetic protein receptor, type 1B): (TS20, RNA in situ) PMID:7750489
